# RPS6KC1 (ribosomal protein S6 kinase C1)

Organism: Homo sapiens
Source: KEA3, prePPI library
Content: binding partners predicted by PrePPI

Interacting proteins (397):
HSPA5, RPS6KL1, CDC7, TNKS, TAP2, MKNK1, VRK3, APP, YWHAQ, NPR1, ADNP, STK11, NEDD1, HSPA4, NRBP1, PRKACA, CUL3, DAXX, PLK2, RASA1, WDR70, LRRK1, ULK2, MYLK3, ACVR1,
MARK2, CDK2, CRK, ANKRD28, STK32B, KALRN, PTK6, DYRK1A, ANKRD13C, IQGAP1, RIOK3, RIPK2, STRAP, EFCAB7, PLK4, CDK13, MAPK8, PIM1, DCLK2, EPHA10, BRCA1, CSNK1E, LATS1, PNCK, RBBP4,
WDR11, WDSUB1, DYRK3, KSR2, CASK, SCYL3, YWHAE, ANKIB1, DZANK1, EIF2AK1, MINK1, RAF1, HIPK4, PRKCG, RPS6KA3, SPTBN1, HIPK3, CDK5R1, MAPK8IP3, PPFIA1, GNB1, GRK2, VARS1, PRKAA1, MAP2K1,
PTPN11, TAOK2, VRK2, MAPK12, PRKAR2B, CSNK1D, PRKCQ, CORO1C, HSPA8, CAMK2G, PPP1R12A, MAP3K3, WNK3, DTL, FBXW11, ANKRD50, RB1, LRRK2, LIMK1, HIPK1, CDK1, MAP4K1, GRB2, PSKH2, STAT1,
STK17A, CLK3, CDKL4, ABL2, WDR47, CHEK1, CSNK2A2, BUB1B, BRAF, PDPK2P, CDK6, TRIM28, SGK1, CHUK, MAP3K11, SLK, RCOR1, DSTYK, MAPK3, ERN2, STK3, PHKG2, DCAF6, MAP2K5, PRKCB,
ROCK2, YES1, STK4, ROCK1, RPS6KA4, MAP3K4, SRPK2, CTNNB1, CCND1, HSP90AB1, MAP3K1, BUB1, TAF5, STK39, CCNY, CCNB1, CSNK2A3, CAND1, STRADB, MAP3K10, ANKMY2, GNB4, SGK3, YWHAH, CDK18,
ANKRD26, PKN2, RPS6KA2, STK24, SIK2, BMPR1A, CDKL5, PRP4K, BCAS3, CCND2, NEK9, APC, PLK3, MAP4K5, MAPK1, NUAK1, RPS6KC1, CCNF, MAST4, PKN3, CSNK1A1, MKNK2, EXOC1, MAPK8IP1, FEM1C,
NOTCH1, RYK, STK25, ANKEF1, MAPK6, PIK3R4, CCNC, TLK1, NEK3, RPAP3, TBK1, TBCK, PRKCA, EPHA6, HSP90AA1, ELP2, DYRK2, DCAF13, CIT, SRPK1, BMPR2, MAP3K19, BTRC, MAPK4, PDGFRA,
ASB7, MAP2K3, PIK3R1, MAP3K7, PAK4, GNA13, CDKL3, CAMK2A, MAP3K14, CAMKK1, MAP4K2, NSMAF, ZEB2, LYN, RPS6KA5, PLK1, CCNT1, NUDT12, ESR1, EIF2AK2, RET, CDK8, CAMK2D, MIB1, MAP2K7,
AAK1, RPS6KA1, TEC, PRKAR2A, MAP3K20, SHC1, EIF2AK4, DAPK2, MAP3K8, AKT3, UHMK1, ACVR1C, YWHAZ, MAST2, MAP3K5, CDK16, PIM3, CCND3, PRKCI, STK38L, OXSR1, ANAPC4, MUSK, CDK7, FBXW2,
NEK6, PXK, EIF2AK3, MAP3K2, CDK14, MAP4K3, PAK2, PPWD1, SGK2, RAI14, PRKD1, RPS6KB1, SIN3A, PALS1, CDK12, FN1, TAOK1, MAPKAPK2, GRK5, MAPK14, DIPK1A, ABL1, SLF1, PRDX3, ATM,
GNAS, NEK10, SRC, IKBKB, NBAS, CSNK2A1, PRKD3, CSNK1A1L, CDC42BPA, PKDCC, ILK, ACVR2B, CAMK1, HACE1, CDK9, YWHAG, PRKACB, PRKAR1B, OSBPL9, TGFBR2, PBX2, PAK1, LMTK3, SNX6, PRKCH,
MAP2K4, NRBP2, IBTK, NEK7, FES, RIPK1, CDKN2A, NLK, MAPKAPK3, WDR33, GNA12, CDK4, YWHAB, JAK2, MITD1, CLK2, DAPK3, IRAK1, TAB2, MYLK, TRIB3, DENND6A, PRKY, TASOR2, GSK3A,
STAT3, CAPN7, AURKA, SNRK, SCYL2, MARK3, FYN, PRKCD, CDK5, TGFBR1, MAP3K21, EP300, NEK1, ABI1, PAN2, CREB1, PDPK1, TRIB1, SUMO2, BMPR1B, GTF2B, CCNE1, CSNK1G3, SPHK1, PDIK1L,
JAK3, STK26, CCNYL1, GNAI2, NEK5, EGFR, ITK, ASB8, TRAF6, FER, PSKH1, PTK2, JAK1, PDGFRB, KIDINS220, PRKCE, TP53RK, LATS2, PRKAA2, MAP4K4, RPS6KA6, TTBK2, ETS1, PPP1R12B, PRKCZ,
KSR1, CDK11A, AKT1, DYNC1I2, PEAK1, INTS2, NEK4, CAMKK2, GRK1, IRAK4, WDR7, CDK11B, MAPKAPK5, PKN1, PHIP, TAOK3, TESK2, DAPK1, GSK3B, MTOR, DCAF10, MATK
